Organism: Homo sapiens
Source: Enrichr library ENCODE Histone Modifications 2015
Set type: genes marked by a histone modification in a cell type, from ChIP-seq
Resource: http://genome.ucsc.edu/ENCODE/downloads.html

Genes (2000):
A1BG AARSD1 ABCA5 ABCA6 ABCA8 ABCB7 ABCF2 ABHD11 ABHD12 ABHD14B ABHD6 ABL2 ABRAXAS1 ACACA ACBD4 ACP2 ACSL4 ACSS2 ACTL10 ACTR5 ADAM3A ADAMTS13 ADCK2 ADCY10 ADCY3
ADD1 ADGRD1 ADGRV1 ADK ADPRM AFMID AGAP1 AGBL5 AGFG1 AGPAT4 AGPAT5 AGPS AHCYL2 AIFM2 AIMP1 AIP AKAP10 AKIRIN1 AKIRIN2 ALAS1 ALG14 ALKBH4 ALKBH6 ALOX5AP AMACR
AMPD2 AMZ2 AMZ2P1 ANAPC1 ANKRD18B ANKRD52 ANKS3 ANTKMT ANXA2 ANXA4 ANXA5 AP1G1 AP1M1 AP1S2 AP2M1 AP3M1 AP5Z1 APEX2 APMAP APOBEC3B APOC1 APOC1P1 APOE APOO ARCN1
AREL1 ARF6 ARFIP1 ARHGAP12 ARHGAP33 ARHGDIB ARID3A ARID3B ARID4A ARL1 ARL2 ARL2-SNX15 ARL2BP ARL6 ARMC1 ARMC3 ARMC6 ARMCX3 ARMCX5-GPRASP2 ARMH3 ARPC2 ARSA ARSK ASAH2B ASAP3
ASB16-AS1 ASB6 ASCC3 ASF1B ASPSCR1 ASTE1 ASXL1 ATAD5 ATF4 ATF6 ATG10 ATG13 ATOSA ATOX1 ATP11A ATP23 ATP5MC1 ATP5ME ATP5MK ATP5PB ATP6AP2 ATP6V0A1 ATP6V1E1 ATP7B ATR
ATXN1L AURKAIP1 AURKAP1 AXDND1 AXIN2 B3GALNT2 B9D2 BAGE BAGE2 BAGE3 BAGE4 BAGE5 BAIAP2 BANP BAX BBLN BBS1 BBS10 BBS7 BCAS2 BCKDHA BCKDK BCL2L2 BCL2L2-PABPN1 BDH2
BEND6 BEX2 BICD2 BICDL3P BIN2 BIRC3 BLOC1S3 BLOC1S5 BLOC1S5-TXNDC5 BLTP2 BMS1P4 BOLA3-DT BOP1 BORA BORCS7 BORCS7-ASMT BORCS8 BORCS8-MEF2B BPGM BPHL BPNT1 BRCA1 BTBD10 BTBD3 BTD
BTF3L4 BTG1 BTN2A3P BTN3A1 BZW2 C10orf88 C11orf52 C11orf65 C12orf43 C12orf60 C14orf119 C16orf46 C17orf75 C19orf12 C19orf25 C1GALT1 C1GALT1C1 C1orf116 C1orf174 C1orf35 C1orf74 C22orf23 C22orf39 C2orf68 C3orf38
C5orf15 C5orf22 C6orf120 C6orf52 C7orf25 C8orf33 C8orf82 C9orf72 CA1 CACFD1 CALCOCO1 CAMK2G CAMSAP1 CAND2 CAPG CAPN15 CAPN5 CAPZB CARS2 CASTOR3P CAT CATIP CBFA2T2 CBFB CBL
CBLIF CCDC102A CCDC121 CCDC124 CCDC126 CCDC134 CCDC159 CCDC171 CCDC178 CCDC180 CCDC183 CCDC191 CCDC24 CCDC28A CCDC34 CCDC43 CCDC6 CCDC8 CCDC82 CCDC87 CCDC90B CCL5 CCN1 CCND2 CCNDBP1
CCNF CCNG2 CCNT2 CCNYL1 CCS CCT6A2P CCT7 CCZ1 CD2BP2 CD33 CD37 CD40 CD47 CD83 CD99L2 CDADC1 CDAN1 CDC14B CDC23 CDC25B CDC26 CDC42SE1 CDCA5 CDIN1 CDK11A
CDK11B CDK20 CDK5RAP1 CDK5RAP2 CDKAL1 CDKL1 CDKL3 CDON CEMIP2 CENPC CENPH CENPK CENPQ CEP162 CEP19 CEP250 CEP290 CEP350 CEP44 CEP57L1 CEP63 CEP70 CEP83 CERS5 CERS6
CFAP20 CFAP299 CFAP36 CFH CFP CHCHD7 CHERP CHID1 CHMP1B CHMP2B CHMP6 CHPT1 CHSY1 CHTF8 CHUK CIAPIN1 CILK1 CIMIP5 CIPC CIRSR CIT CITED1 CKAP2 CLGN CLK2
CLP1 CLPTM1L CMC2 CMSS1 CMTM4 CNBD2 CNOT6 CNOT6L CNOT7 CNOT9 CNP CNRIP1 COA5 COCH COIL COMMD2 COMMD6 COMMD8 COPS6 COPS7B COPS8 COPZ1 COQ2 COQ3 COQ4
COQ5 COQ8B COQ9 CORO1B COX11 COX4I1 CPD CPLANE2 CPNE7 CPSF2 CPSF3 CPSF4 CPTP CREBL2 CRELD1 CRLF3 CROT CRTC1 CRTC3 CRYBB2P1 CRYZ CSAG1 CSF1 CSNK1A1P1 CSNK2A2
CSTF2 CSTF2T CTHRC1 CTNNA1 CTNNAL1 CTNS CTU2 CUL4B CUTA CUTC CUX1 CWC15 CWC25 CWF19L1 CXCL1 CXCL8 CXorf65 CXXC1P1 CYB561D1 CYB5B CYBA CYBC1 CYP27B1 CYP4V2 CYP51A1
CYRIB DAB2 DAD1 DAGLB DAP DAPK3 DAPP1 DBF4B DBI DCAF11 DCAF13 DCAF15 DCAF4 DCBLD2 DCLRE1C DCTN3 DCTN5 DCTPP1 DDOST DDX11L2 DDX19A DDX23 DDX24 DDX49 DDX5
DDX54 DDX55 DEDD DELE1 DENND2B DEPDC1B DERL3 DEUP1 DEXI DGCR6 DGCR6L DGKE DGUOK DHCR7 DHDDS DHFR2 DHRS1 DHRS12 DHRS4 DHTKD1 DHX34 DHX40 DHX57 DHX58 DHX8
DICER1-AS1 DMAC2L DMAP1 DMC1 DNAAF9 DNAH7 DNAJB9 DNAJC17 DNAJC19 DNAJC27 DNAJC27-AS1 DNAJC28 DPEP2 DPM1 DPP7 DPP9 DPY19L3 DRAM2 DRC9 DROSHA DSCC1 DSN1 DSTN DSTYK DTX3L
DYNC1LI1 DYRK3 DYSF DZIP3 E2F6 E2F7 ECD ECH1 ECHDC1 ECHS1 ECI1 EDC3 EDEM2 EEF1AKMT2 EEF1G EEFSEC EEIG2 EFCAB7 EFHD1 EFL1 EHD4 EHHADH EIF2A EIF2AK4 EIF2B1
EIF2B3 EIF2B4 EIF2B5 EIF3B EIF3D EIF3F EIF3H EIF5A2 EIF6 ELAC2 ELL3 ELMOD3 ELOB ELP6 EMC3 EMC7 EMC8 ENDOD1 ENSA ENTPD4 EP300 EPAS1 EPB42 EPHB4 ERAL1
ERCC1 ERCC3 ERCC4 ERCC6L ERCC8 ERH ERI3 ERVFRD-1 ESR2 EVI2B EVI5 EXO1 EXO5 EXOC3 EXOC3-AS1 EXOSC4 EXOSC9 FAHD1 FAM114A1 FAM13A FAM149B1 FAM156A FAM161B FAM174A FAM24B
FAM24B-CUZD1 FAM86FP FAM91A1 FANCD2 FARSB FASTKD3 FBF1 FBXL14 FBXL17 FBXL19-AS1 FBXL3 FBXL6 FBXL8 FBXL9P FBXO17 FBXO22 FBXO46 FBXO48 FBXW8 FBXW9 FCER1G FCF1 FCHO2 FCHSD1 FDXACB1
FHIP1B FHIP2B FKTN FLNC FN3K FNDC11 FOSL2 FOXRED1 FOXRED2 FPGT FPGT-TNNI3K FRG1BP FTCDNL1 FTSJ1 FTSJ3 FUZ FYTTD1 FZD4 FZR1 GAB1 GABARAPL2 GABRE GAD1 GADD45GIP1 GALNT6
GAPDH GARIN5A GAS2L1 GATB GBGT1 GCC2 GDAP2 GDPD5 GEMIN2 GFOD2 GGH GGT7 GJC2 GLA GLE1 GLMN GLT8D1 GLYR1 GM2A GMPR2 GNAI2 GNPNAT1 GNRHR2 GNS GOLGA7
GOLGA8B GOLT1B GON7 GOSR1 GOSR2 GPALPP1 GPAM GPAT3 GPATCH11 GPC6 GPD1L GPER1 GPI GPR180 GPR183 GPR68 GPRASP3 GPRC5C GPSM2 GPX4 GRHL1 GRWD1 GSPT2 GSTK1 GSTM4
GSTT1 GTF2E1 GTF2F1 GTF2H1 GTF2H3 GTF3A GTSE1 GTSE1-DT GUSBP2 GYG1 HACL1 HACL2 HADH HAGH HAMP HARBI1 HARS1 HARS2 HAUS2 HAUS7 HBZ HCFC2 HCG25 HCLS1 HDDC3
HDHD2 HDLBP HEATR1 HEATR3 HEBP2 HELQ HERC3 HIBADH HILPDA HINFP HLCS HMGCL HMGCR HMGCS1 HMMR HNMT HNRNPA1L2 HNRNPA2B1 HNRNPK HOMER1 HOOK3 HOXC9 HPGD HSD17B10 HSD17B7
HSF1 HSP90B1 HSPA13 HSPA6 HYKK ICAM1 IDH3B IFI27 IFI27L1 IFRD1 IFT57 IFT74 IFTAP IGF2BP3 IK IL17RA IL18 IL20RB IL5RA ILF2 ILKAP IMPDH1 INCA1 ING3 ING4
INKA2 INO80 INTS15 INTS3 INTS4 IP6K1 IPO13 IPPK IQCE IQGAP1 IRAK1BP1 IRF1 IRF2 ISG20 ISYNA1 ITGA5 ITGB1 ITGB1BP2 ITGB3BP ITM2C ITPKC ITPR3 IWS1 JMJD6 JPX
JRKL KASH5 KAT2B KAT6A KAT6B KATNB1 KBTBD3 KBTBD4 KCMF1 KCNE3 KCNMB3 KCNQ1OT1 KCTD10 KCTD11 KCTD13 KCTD19 KCTD2 KCTD9 KDELR3 KDM2B KDM4D KDM6B KEL KIAA0319L KIAA0825
KIAA1958 KIF13B KIF18A KIF1C KLC1 KLHDC3 KLHDC4 KLHL15 KLHL2 KLHL26 KLHL7 KLK13 KNOP1 KPNA4 KPNA5 KPNA6 KPTN KRAS KRT8 KTN1 L2HGDH L3HYPDH LACTB LAMTOR5 LENG1
LEPR LGR4 LIN7B LINC00200 LINC00221 LINC00265 LINC00426 LIPH LIPT1 LLPH LMAN2L LMBR1 LOC100009676 LOC100128361 LOC100129387 LOC100130386 LOC100130451 LOC100130691 LOC100131347 LOC100132352 LOC100132774 LOC100133612 LOC100134368 LOC100271836 LOC100287042
LOC100288069 LOC100288846 LOC100289495 LOC100289511 LOC100499177 LOC100499484 LOC100505648 LOC100505666 LOC100505681 LOC100505715 LOC100505738 LOC100505894 LOC100506083 LOC100506305 LOC100506686 LOC100506874 LOC100507086 LOC100507194 LOC100507462 LOC144486 LOC148189 LOC148696 LOC150776 LOC151174 LOC155060
LOC170425 LOC253039 LOC255512 LOC285074 LOC285540 LOC285547 LOC338758 LOC344967 LOC386758 LOC387723 LOC401588 LOC439994 LOC440117 LOC441601 LOC550643 LOC641518 LOC643387 LOC643770 LOC645513 LOC728024 LOC728558 LOC728613 LOC728739 LOC728752 LOC728819
LOC729234 LOC729506 LOC729852 LPCAT2 LRCH4 LRGUK LRP11 LRRC14 LRRC23 LRRC36 LRRC57 LRRC73 LRRFIP2 LRRIQ3 LRWD1 LSM11 LSM14A LSM7 LSMEM1 LSR LTA4H LTN1 LUZP1 LYPLA2 LYRM4
LYRM9 LYSMD1 LYSMD3 MACF1 MAD1L1 MAGEA12 MAIP1 MAML3 MAN1A2 MAN2B1 MANBAL MANEA MAP1S MAP2K7 MAP3K14 MAP3K7 MAPK3 MAPK7 MAPKBP1 MAU2 MAX MBD5 MBNL1-AS1 MBOAT1 MCAT
MCM8 MCOLN1 MCRS1 MCU MDK MDM2 MDS2 MEAF6 MED1 MED13L MED16 MED18 MED26 MED28 MED30 MED6 MED7 MEIS1 MESD METTL1 METTL14 METTL16 METTL17 METTL21A METTL2A
MEX3B MFHAS1 MFSD12 MGAT2 MGC16275 MICAL1 MICALL2 MICU2 MIF4GD MIGA1 MIGA2 MIMS1 MINDY1 MINDY2 MINPP1 MIR1282 MIR1307 MIR183 MIR1908 MIR1914 MIR3646 MIR3652 MIR3655 MIR3928 MIR4256
MIR4271 MIR4441 MIR4466 MIR4472-2 MIR4530 MIR4651 MIR4664 MIR4672 MIR4754 MIR4767 MIR4792 MIR574 MIR639 MIR663A MIRLET7BHG MIX23 MLLT11 MMP19 MMUT MNS1 MOB3A MORN2 MOSPD1 MPHOSPH6 MPST
MPZL3 MREG MRM3 MRPL2 MRPL33 MRPL39 MRPL45P2 MRPL47 MRPL50 MRPL55 MRPL57 MRPS12 MRPS14 MRPS18C MRPS21 MRPS27 MRPS7 MRTFB MS4A3 MSH4 MSH6 MTERF1 MTF1 MTG2 MTHFD2
MTIF2 MTMR1 MTMR10 MTMR12 MTMR2 MTMR4 MTMR9LP MTRR MTX1 MUM1 MVD MXD3 MXRA8 MYO1D MYO9A NAA40 NAA60 NAGPA NANP NARS2 NAT9 NAXE NBR2 NCEH1 NCK1
NCKAP5L NCOR2 NCR1 NDRG2 NDUFA13 NDUFA2 NDUFA3 NDUFA9 NDUFAB1 NDUFAF2 NDUFAF3 NDUFB11 NDUFB2 NDUFB9 NDUFS3 NDUFS4 NDUFV3 NEIL2 NEK2 NEMP2 NEURL4 NEXN NFE2L3 NFKB2 NFKBIA
NFS1 NFX1 NGDN NICN1 NINJ1 NINJ2 NIPA1 NKRF NMNAT1 NMRAL2P NOD1 NOL11 NOL8 NOP14-AS1 NOP16 NOP9 NOPCHAP1 NOSIP NOTCH1 NPAT NPM3 NPY1R NR1I2 NRDE2 NRF1
NSFL1C NSMCE1 NSMCE3 NSMF NT5C3A NTAQ1 NTPCR NUBP2 NUBPL NUDCD3 NUDT15 NUDT16 NUDT16L1 NUDT18 NUDT21 NUF2 NUP188 NUP93 NUTF2 NVL NXF1 NXPE3 NXT1 OAZ2 OBSL1
OCRL ODC1 OGFOD1 OGFOD3 OGG1 OPA3 OPHN1 OR4F17 OR8B2 OR8G1 ORC3 OSBPL7 OSBPL8 OSGIN1 OSTC OSTM1 OTUD6B PACS1 PACS2 PAF1 PAFAH1B3 PAICS PAK1IP1 PAK4 PALB2
PANX1 PAPOLA PAQR3 PAQR8 PARP11 PASD1 PATL1 PAXIP1 PBLD PCBP1 PCBP2 PCOTH PCYOX1L PDAP1 PDCD2L PDCL3 PDHA1 PDHB PDP2 PDPR PDSS2 PEAK1 PET100 PEX1 PEX11B
PEX13 PEX7 PFDN1 PFKFB3 PGAP3 PGBD4 PGLS PHB1 PHETA1 PHF11 PHF14 PHF20L1 PHF2P1 PHKA1 PHLPP1 PHRF1 PHTF2 PIAS2 PIF1 PIGA PIGK PIGP PIGX PIGY PIK3R3
PILRB PIP5K1A PITPNB PKIG PKN2 PKNOX1 PLA2G15 PLAAT4 PLEKHA2 PLEKHA8P1 PLEKHF1 PLEKHH1 PLEKHM1P1 PLK3 PLOD1 PLOD3 PLS1 PLXNA3 PLXNB1 PMS1 PMS2P5 PNCK PNKD PNO1 PODNL1
POGLUT1 POLB POLD1 POLE4 POLG POLG2 POLK POLR1H POLR2B POLR2F POLR2J POLR2J3 POLR2K POLR3A POLR3C POLR3F POLR3K POMZP3 POP1 POP4 POP5 POR PPAN PPAN-P2RY11 PPIB
PPID PPM1B PPM1H PPP1R21 PPP1R7 PPP2R1B PPP2R3B PPP2R3C PPP2R5D PPP2R5E PPP3CB PPP6C PRDM1 PRDX5 PREPL PRIM2 PRKAG1 PRKRIP1 PRMT7 PRMT9 PRNP PROSER2 PROSER3 PRPF31 PRPF4
PRPSAP1 PRTFDC1 PRXL2C PSENEN PSIP1 PSMB6 PSMB7 PSMC3IP PSMD13 PSMD5 PSME1 PSME3 PTCD2 PTCH2 PTDSS1 PTMS PTPDC1 PTPN21 PWP1 PWP2 PYCR1 PYCR3 PYGB PYGO2 QDPR
QPCTL QSOX1 QTRT2 RAB11FIP2 RAB18 RAB1B RAB2B RAB32 RAB3IL1 RAB40C RAB43 RAB4B RAB4B-EGLN2 RAB5A RABEPK RABGEF1 RABGGTA RAD51 RAD51AP2 RAD9A RAI14 RALGAPA1 RAMAC RAN RANBP2
RANGAP1 RANGRF RAP1GDS1 RARS2 RASD1 RASGRP2 RASGRP4 RASSF6 RBBP4 RBBP5 RBIS RBM10 RBM12B-AS1 RBM19 RBM23 RBM25 RBM34 RBM41 RBM42 RBM4B RBMX2 RCAN1 RCAN3 RCAN3AS RCBTB1
RCBTB2 RCN2 RCOR3 RECQL RELN RETSAT REV1 REV3L RFC2 RFK RFPL4B RFT1 RHBDD2 RHEBL1 RIGI RINL RIOK2 RIOX1 RMC1 RMI1 RMI2 RMRP RNASEH1 RNASEH1-DT RNASEH2A
RNF125 RNF166 RNF167 RNF182 RNF185 RNF20 RNFT1 RNPC3 ROCK1P1 ROMO1 RPA1 RPAP2 RPE RPGR RPL26L1 RPL7L1 RPLP1 RPP25L RPS25 RPS6KA5 RPS6KB1 RPUSD1 RRAGC RRP7A RSAD1
RSL1D1 RSPH3 RSPRY1 RSU1 RTRAF RTTN RUNDC1 RUNX1 RWDD3 S100Z S1PR2 SAAL1 SACK1G SAMHD1 SAMM50 SAMTOR SANBR SAP18 SAP30BP SAP30L-AS1 SARNP SAXO2 SAXO6 SAYSD1 SBK3
SCAF1 SCAMP2 SCAMP4 SCARB2 SCARNA9 SCARNA9L SCG3 SCML1 SCML2 SCNM1 SCO1 SCRIB SCRN3 SCYL1 SCYL2 SCYL3 SDHAF4 SDHAP2 SDHAP3 SDHC SDHD SDSL SEC22A SEC24B SEC61B
SEC61G SELENOF SELENOK SELENOP SENP2 SENP3 SENP3-EIF4A1 SEPSECS SEPTIN7P2 SERHL2 SERPIND1 SESN3 SETD4 SETDB1 SF3B2 SF3B6 SFT2D1 SGF29 SGIP1 SGO1 SGPL1 SH2B1 SH2D1A SH2D1B SH2D3C
SH3BGR SHMT2 SHOC2 SHPK SIGLEC12 SIRT2 SIRT4 SKA1 SKIC3 SLAMF6 SLBP SLC12A2-DT SLC12A5 SLC15A4 SLC16A5 SLC16A9 SLC25A11 SLC25A12 SLC25A15 SLC25A19 SLC25A39 SLC25A43 SLC25A44 SLC25A46 SLC25A53
SLC26A6 SLC27A4 SLC2A8 SLC30A1 SLC33A2 SLC35A3 SLC35D4 SLC35E1 SLC35E2B SLC38A10 SLC38A6 SLC38A9 SLC39A11 SLC39A9 SLC52A2 SLC6A8 SLC71A2 SLC71A3P SLC7A6 SLC7A6OS SLC9A3-OT1 SLC9A8 SLF1 SMAP1 SMARCD1
SMARCE1 SMC3 SMDT1 SMG1 SMG6 SMG7-AS1 SMIM10 SMIM26 SMIM7 SMURF1 SNF8 SNHG32 SNORA10 SNORA44 SNORA71C SNORA9 SNORD32A SNORD46 SNORD65 SNRNP25 SNRNP48 SNRPD3 SNX16 SNX17 SNX27
SNX8 SOCS5 SON SORBS1 SOSTDC1 SP110 SP4 SPAG5 SPAG5-AS1 SPAST SPATA17 SPATA24 SPCS1 SPG21 SPINK4 SPMIP4 SPNS1 SPPL2B SPRTN SPRYD3 SPTY2D1 SREK1IP1 SRP14 SRP68 SRPRA
SSBP1 SSX3 ST13 ST3GAL3 ST3GAL5 STAG3L3 STAG3L4 STARD4 STARD5 STARD9 STAT1 STAT2 STAT6 STAU2 STEAP3 STIL STK10 STON2 STPG2 STRADB STRBP STT3A STX2 STXBP1 STXBP4
SUB1 SUCO SUGP2 SULT1A2 SUOX SUPT5H SUPT6H SUPV3L1 SUV39H2 SWAP70 SYCE2 SYDE2 SYMPK SYNGR1 SYNJ2 SYNRG TAB1 TADA2A TAF13 TAF15 TAF1C TAF3 TAF4 TAF5 TAF9B
TAOK1 TAOK2 TAPT1 TAPT1-AS1 TARS2 TARS3 TASP1 TATDN1 TATDN3 TBC1D10C TBC1D2 TBC1D25 TBC1D32 TBC1D9B TBCE TBKBP1 TBL3 TBXAS1 TCAIM TCF12 TCN2 TCP11L1 TDG TDRG1 TECR
TEFM TELO2 TENT4A TERF1 TESC TESK2 TEX22 TEX30 TFAM TFIP11 TGFBR1 TGFBR3 TGS1 THADA THAP5 THAP8 THEMIS2 THOC5 THOC7 THRAP3 THYN1 TIGD7 TIMELESS TIMM8B TK1
TLCD2 TLE2 TLE5 TM7SF3 TMA7 TMCO1 TMCO6 TMED4 TMED9 TMEM109 TMEM127 TMEM134 TMEM138 TMEM140 TMEM147 TMEM14A TMEM161B TMEM167A TMEM184B TMEM208 TMEM219 TMEM230 TMEM248 TMEM25 TMEM250
TMEM253 TMEM263 TMEM267 TMEM39A TMEM44 TMEM53 TMEM59 TMEM62 TMEM65 TMEM68 TMPRSS11F TMT1B TMTC3 TNFAIP8 TNIK TNKS TNPO1 TOGARAM1 TOLLIP TOM1L1 TOMM22 TOMM6 TOP3A TOPBP1 TOR1A
TOX4 TP53I13 TPGS1 TPP2 TPR TPRN TRAF2 TRAF5 TRAK2 TRAPPC11 TRAPPC2L TRIAP1 TRIM35 TRIM41 TRIM45 TRIM52 TRIM56 TRIM6-TRIM34 TRIM68 TRIM7 TRIP4 TRMT10B TRMT2A TRMT5 TRMT6
TRMT61B TRNAU1AP TROAP TSC1 TSFM TSG101 TSLIG3C TSPAN31 TSPYL2 TSPYL4 TSR2 TSR3 TTC3 TTC31 TTC38 TTC8 TTF2 TTLL7 TTPAL TUBA4B TUBAL3 TUBB3 TUBD1 TUBGCP4 TULP3
TXNDC11 TXNL4A TXNRD1 TYK2 TYMSOS TYW3 UBAP1 UBE2D4 UBE2Q1 UBE2W UBFD1 UBL5 UBN2 UBR1 UBR7 UEVLD UGDH ULK1 ULK4 UNC119 UNC50 UNG UPP1 UQCR10 UQCR11
UQCRC2 UQCRQ URGCP USB1 USE1 USF3 USH1C USP51 USP53 UTP11 UTP4 UVSSA VAMP2 VAMP4 VCF1 VENTXP7 VIRMA VPS28 VPS33A VPS37A VPS4A VPS54 VRK3 VTA1 VTI1B
VTRNA1-2 VWA5A WAPL WARS2 WAS WASHC2A WASHC2C WBP11 WDFY3-AS2 WDR18 WDR27 WDR3 WDR35 WDR38 WDR48 WDR55 WDR6 WDR62 WDR75 WDR83 WDR83OS WHAMMP2 WHAMMP3 WIZ WWC2
WWC2-AS2 XPO1 XRCC4 XXYLT1 YAE1 YAF2 YIF1A YIPF6 YTHDF3 ZBED5 ZBED8 ZBTB3 ZBTB40 ZBTB45 ZBTB6 ZBTB7B ZC2HC1C ZC3H10 ZC3H7A ZCCHC17 ZDHHC12 ZDHHC14 ZDHHC5 ZDHHC6 ZFC3H1
ZFHX2 ZFP30 ZFP69B ZFPL1 ZFYVE1 ZFYVE21 ZFYVE26 ZFYVE28 ZFYVE9 ZMAT3 ZMYM1 ZMYM5 ZNF10 ZNF133 ZNF134 ZNF138 ZNF140 ZNF16 ZNF165 ZNF174 ZNF18 ZNF180 ZNF182 ZNF20 ZNF202
ZNF204P ZNF221 ZNF222 ZNF225 ZNF226 ZNF227 ZNF230 ZNF248 ZNF250 ZNF251 ZNF263 ZNF266 ZNF271P ZNF275 ZNF292 ZNF300 ZNF300P1 ZNF304 ZNF318 ZNF322 ZNF326 ZNF333 ZNF350 ZNF397 ZNF416
ZNF420 ZNF426 ZNF428 ZNF43 ZNF438 ZNF442 ZNF45 ZNF484 ZNF501 ZNF513 ZNF546 ZNF548 ZNF555 ZNF561 ZNF566 ZNF573 ZNF574 ZNF575 ZNF576 ZNF579 ZNF582 ZNF585B ZNF597 ZNF614 ZNF615
ZNF619 ZNF620 ZNF630 ZNF653 ZNF670 ZNF670-ZNF695 ZNF672 ZNF674 ZNF684 ZNF687 ZNF688 ZNF70 ZNF700 ZNF702P ZNF707 ZNF717 ZNF726 ZNF74 ZNF75A ZNF764 ZNF77 ZNF786 ZNF791 ZNF799 ZNF808
ZNF81 ZNF821 ZNF83 ZNF837 ZNF843 ZNF876P ZNF878 ZNF879 ZNF883 ZNG1C ZNG1E ZNHIT1 ZNHIT3 ZRANB3 ZSCAN2 ZSCAN21 ZSCAN22 ZSCAN30 ZSCAN32 ZSCAN9 ZSWIM3 ZSWIM4 ZXDB ZXDC ZYX

Gene set: H3K27ac K562 hg19
